BRCA1 H1-hESC hg19
Homo sapiens, Enrichr library ENCODE TF ChIP-seq 2015

Set type: target genes near binding peaks of a transcription factor in ChIP experiments
Resource: http://genome.ucsc.edu/ENCODE/downloads.html

Genes (2000):
AAAS, AASDHPPT, AASS, ABCA11P, ABCA15P, ABCA17P, ABCA7, ABCB9, ABCC10, ABCC5, ABCF2, ABHD11, ABHD13, ABHD18, ABR, ACAD9, ACBD6, ACOT13, ACOX3, ACOXL, ACSF3, ADAMTS19, ADAT1, ADGRV1, ADI1,
ADNP2, ADPRS, ADSL, ADSS2, AFG2A, AFG2B, AGA, AGBL3, AGFG1, AGL, AGO3, AHCYL1, AKR7A2, AKT2, ALAS1, ALCAM, ALDH4A1, ALDH7A1, ALDOA, ALG1, ALG10B, ALG3, ALG5, ALS2, ALX1,
AMDHD2, AMIGO3, AMN1, ANAPC10, ANAPC13, ANAPC15, ANAPC2, ANAPC4, ANG, ANGEL2, ANGPTL4, ANKFY1, ANKMY1, ANKMY2, ANKRD13C, ANKRD13C-DT, ANKRD26, ANKRD34A, ANKRD6, ANKZF1, ANO8, ANP32E, AOPEP, AP1G1, AP1M1,
AP4E1, AP5S1, APBB2, APH1A, API5, APLF, APMAP, APPBP2, APTX, AQR, ARF1, ARFGAP1, ARFGAP3, ARFGEF2, ARFIP2, ARG2, ARL10, ARL15, ARL4A, ARL4D, ARMC3, ARMC9, ARMH1, ARPC1A, ARPC1B,
ART5, ASB3, ASF1A, ASH2L, ASNSD1, ATAD2, ATAD2B, ATE1, ATF1, ATF7, ATG16L1, ATG5, ATG9A, ATL2, ATOSA, ATP1A1, ATP1A1-AS1, ATP5F1C, ATP5ME, ATP5MJ, ATP6V0C, ATP6V0D1, ATP6V1G2, ATP6V1H, ATPSCKMT,
ATRIP, ATXN1L, AUP1, AURKAIP1, AURKB, B3GALT4, B3GAT3, B4GALT7, BAG5, BAK1, BAP1, BAX, BBOF1, BBS1, BBS10, BBS12, BBS4, BBS5, BCAS4, BCCIP, BCDIN3D, BCHE, BCL2L2, BCL2L2-PABPN1, BCL6,
BDH2, BDNF-AS, BDP1, BECN1, BLOC1S1, BLOC1S1-RDH5, BLOC1S6, BNIP1, BNIP2, BNIP3L, BRAT1, BRCA2, BRD7, BRF2, BRINP1, BRIP1, BRIX1, BRME1, BRMS1, BRMS1L, BTBD10, BTBD9, BTN2A2, BUB1, BUD13,
BUD31, BYSL, BZW1, C10orf88, C11orf24, C18ORF21, C19orf53, C1D, C1orf210, C1orf35, C1orf50, C1orf52, C1orf74, C1S, C20orf96, C21orf58, C22orf23, C2CD5, C2orf15, C2orf69, C3orf62, C5orf15, C6orf120, C6orf89, C7orf25,
C9orf78, C9orf85, CA11, CAAP1, CACYBP, CALM1, CAMK2G, CAMKMT, CAND1, CAPNS1, CASP10, CASP8AP2, CASZ1, CATSPERE, CBX8, CC2D1B, CCAR2, CCDC102B, CCDC137, CCDC138, CCDC142, CCDC171, CCDC184, CCDC25, CCDC28A,
CCDC40, CCDC43, CCDC47, CCDC57, CCDC66, CCDC8, CCDC85C, CCDC86, CCDC88A, CCN1, CCNA2, CCNG2, CCNJ, CCNK, CCPG1, CCT4, CCT6B, CD164, CD2AP, CD2BP2, CDADC1, CDC123, CDC26, CDC37, CDC42,
CDC42SE2, CDC5L, CDCA2, CDCA4, CDCA5, CDCA7L, CDIP1, CDK11A, CDK11B, CDK12, CDK2AP2, CDK5RAP1, CDKN2AIP, CEBPA, CELF1, CENPB, CENPE, CENPL, CENPQ, CENPU, CEP120, CEP126, CEP162, CEP250, CEP350,
CEP41, CEP55, CEP78, CEPT1, CES2, CES3, CETN3, CFAP410, CFAP47, CFAP53, CFAP61, CFAP68, CFAP70, CFAP74, CFAP90, CFAP91, CFL1P1, CGGBP1, CGRRF1, CHAC2, CHCHD1, CHD1L, CHIC2, CHLSN, CHRNB2,
CHST12, CHSY3, CHUK, CHURC1, CHURC1-FNTB, CIAO1, CIAO2B, CIAPIN1, CIB2, CIP2A, CIPC, CITED2, CKLF, CKLF-CMTM1, CLASRP, CLCN6, CLCN7, CLDN19, CLDN7, CLEC16A, CLK1, CLPP, CLPX, CLTC, CLU,
CLXN, CMTR1, CNKSR1, CNKSR3, CNNM2, CNNM3, CNOT1, CNOT7, CNST, CNTNAP5, CNTROB, COASY, COL25A1, COL6A4P1, COMMD8, COMTD1, COPB2, COPS2, COPS3, COPS7B, COQ10A, COX14, COX18, COX5A, COX7B,
COXFA4L3, CPEB3, CPNE4, CPNE5, CPOX, CPSF1, CPSF3, CRBN, CREBRF, CREBZF, CREG2, CRELD1, CRK, CRY1, CSDE1, CSNK1D, CSPP1, CSTF3, CTAGE1, CTCF, CTNNB1, CTR9, CTU2, CUL4A, CUTC,
CWC27, CYB5B, CYC1, CYCS, CYREN, CYSTM1, DAB2, DARS1, DARS2, DBI, DCAF1, DCAF10, DCAF11, DCAF6, DCAF8, DCAKD, DCLRE1B, DCP1A, DCPH1, DCTN2, DCTN4, DCTN5, DCUN1D5, DDAH2, DDHD2,
DDIAS, DDIT4, DDX1, DDX19A, DDX19B, DDX27, DDX51, DDX59, DEF6, DENR, DEPDC4, DFFA, DHDDS, DHFR2, DHRS1, DHRS12, DHRS13, DHX33, DHX36, DHX37, DHX40, DHX57, DIDO1, DIPK2A, DIRC3,
DLST, DLX5, DMAP1, DNAAF11, DNAH11, DNAJA1, DNAJB12, DNAJB9, DNAJC10, DNAJC11, DNAJC7, DNAJC8, DNM1, DNMT1, DNTTIP1, DNTTIP2, DOLK, DPAGT1, DPEP3, DPH3, DPH6, DPH7, DPP3, DPP8, DPY19L4,
DRG1, DRG2, DSN1, DSTYK, DTD1, DUS1L, DUS2, DUSP1, DUSP11, DUSP12, DXO, DYM, DYNC2H1, DYNC2I1, DYNC2I2, DYNLT2B, E2F3, EAF2, EBLN3P, ECD, ECE2, ECHDC2, ECI1, EDC4, EDRF1,
EED, EEF1B2, EEF1E1, EEF1E1-BLOC1S5, EFCAB14, EFCAB6, EFHC1, EFTUD2, EGR4, EHD3, EID2B, EIF1AD, EIF2AK2, EIF2B1, EIF2D, EIF3H, EIF3I, EIF3K, EIF4E2, EIF4EBP3, ELAVL4, ELP4, ELP6, EMC1, EMC2,
EMC3, EMC6, EMG1, ENO4, ENOPH1, ENTPD5, ENTREP1, EP400, EPHB1, EPN1, ERCC3, ERCC5, ERCC6L2, ERG28, ERGIC2, ERI2, ERICH6, ERICH6B, ERLEC1, ERLIN1, ERLIN2, ERMN, ERP29, ERVMER34-1, ESCO2,
ESD, ESF1, ETF1, ETFA, EXD1, EXO5, EXOSC3, EXOSC4, EXOSC7, EXOSC9, EZR, FAAH, FAAP24, FABP5P3, FADS1, FAM110A, FAM120A2P, FAM149B1, FAM161B, FAM162A, FAM167A, FAM216A, FAM227B, FAM50B, FANCD2,
FANCG, FANCL, FASTKD2, FASTKD4, FAT1, FAU, FBXL18, FBXL9P, FBXO10, FBXO22, FBXO24, FBXO33, FBXO34, FBXO42, FBXW2, FCSK, FDPS, FEM1B, FEN1, FGF9, FGFR1OP2, FIBP, FKBP2, FKBP3, FKBP5,
FKBPL, FLJ13224, FLJ30679, FLJ37035, FLVCR1-DT, FN3KRP, FNTB, FOS, FOXA3, FOXP2, FOXRED1, FRA10AC1, FREM2, FSIP1, FTCDNL1, FTH1, FUCA1, FUNDC1, FYCO1, G6PC3, G6PD, GAA, GADD45A, GAK, GALK2,
GALNT14, GANC, GAPDHS, GAR1, GAS5, GASK1A, GATC, GATM, GBF1, GCA, GCC2, GCLC, GCN1, GDE1, GEM, GEMIN4, GEMIN7, GEMIN8P4, GET1, GET3, GFM2, GHITM, GID8, GIN1, GINS4,
GIT2, GLB1L, GLB1L3, GLOD4, GLT8D2, GMDS, GNB1, GNB2, GNG3, GNL3L, GNPTG, GOLGA1, GOLGA5, GORASP1, GOT1, GOT2, GPALPP1, GPAM, GPAT4, GPATCH8, GPR108, GPR20, GPR63, GPS2, GRAMD1C,
GRIK4, GSS, GSTA4, GSTCD, GSTM4, GTF2H1, GTF2H3, GTPBP10, GTPBP4, GUF1, GUK1, GUSB, GYG1, H2AX, H2AZ1, H3C6, H4C1, HARS1, HARS2, HAT1, HAUS2, HAUS5, HAUS7, HAUS8, HBS1L,
HCFC1R1, HDAC2, HDDC3, HDHD2, HECTD1, HELB, HEMK1, HERPUD2, HIBADH, HIC1, HIGD2A, HIGD2B, HINT3, HIRIP3, HLCS, HM13, HMGB3, HMGN5, HMOX2, HNRNPA1L2, HNRNPU, HNRNPUL1, HOXD8, HPDL, HPGD,
HPS5, HROB, HSBP1, HSD3B7, HSPA14, HSPA2, HSPE1, HSPE1-MOB4, HTR1B, IARS1, ICMT, IDH2, IDH3G, IDI1, IER2, IER3IP1, IFT122, IFT172, IFT20, IFT46, IFT70B, IGBP1, IGHMBP2, IKZF3, IKZF5,
IMP3, IMPDH2, INAFM1, INAVA, INKA2, INTS12, INTS13, INTS14, INTS5, INTS9, IPO11, IPO4, IPO8, IPPK, IQCC, IQCH, IRAG1-AS1, IRAK1BP1, IRF9, IRX2, ISCU, ISL2, ITPKC, JADE1, JAGN1,
JMJD4, JMJD6, JMJD8, JRK, KAT5, KAT7, KAT8, KBTBD4, KBTBD7, KCNA4, KCNJ2, KCNJ6, KCTD10, KCTD18, KCTD2, KCTD5, KDF1, KDM3B, KDM4C, KDM5A, KHNYN, KIAA0319, KIAA0753, KIF15, KIF20B,
KIF22, KIF24, KIF27, KIF3A, KIF9-AS1, KIN, KIRREL2, KLF5, KLF7, KLHDC3, KLHDC4, KLHL27, KLHL7, KMT5B, KPNA2, KPNB1, KRT19, KYAT1, LAMP1, LARP4, LARS1, LARS2, LATS2, LDAH, LDLR,
LEF1, LEKR1, LENG1, LENG9, LGR4, LHX2, LIAS, LIAT1, LIG1, LIG4, LIMK2, LIN37, LINC00466, LINC00471, LINC01547, LINS1, LIPT1, LMO1, LMTK2, LNPEP, LOC100128071, LOC100128164, LOC100130155, LOC100130581, LOC100130890,
LOC100130950, LOC100131067, LOC100132273, LOC100133957, LOC100190939, LOC100268168, LOC100287042, LOC100287765, LOC100288069, LOC100288181, LOC100288428, LOC100288846, LOC100288974, LOC100289230, LOC100293516, LOC100302650, LOC100335030, LOC100499194, LOC100499227, LOC100505894, LOC100506083, LOC100506649, LOC100506713, LOC100506714, LOC100507003,
LOC100507194, LOC100507240, LOC100507246, LOC100507250, LOC100507266, LOC100507299, LOC100507373, LOC100507466, LOC100507564, LOC145663, LOC145783, LOC147727, LOC148413, LOC150776, LOC152217, LOC221442, LOC253039, LOC254100, LOC254128, LOC256880, LOC283104, LOC283922, LOC284023, LOC285084, LOC285375,
LOC339529, LOC340037, LOC386758, LOC387723, LOC388796, LOC389023, LOC392232, LOC401980, LOC442421, LOC644656, LOC645166, LOC645206, LOC645513, LOC650368, LOC652276, LOC728752, LOC729156, LOC729852, LOC730102, LOC81691, LRPPRC, LRRC34, LRRC36, LRRC40, LRRC45,
LRRC57, LRRC59, LRRC8A, LRRFIP2, LRSAM1, LSG1, LSM11, LSM3, LTAP1, LUC7L3, LYRM7, MAD1L1, MAEA, MAGOH, MAGOHB, MAK16, MAML3, MAN2C1, MAP2K2, MAP3K1, MAP3K13, MAP7, MAPK14, MAPK1IP1L, MAPK6,
MAPK7, MAPK8IP3, MAPKBP1, MAPT, MARCHF6, MARCHF7, MATCAP1, MAU2, MBTD1, MBTPS2, MCM4, MCRS1, MCTS2, MDH1B, MDN1, MECR, MED1, MED10, MED20, MED22, MED23, MED28, MED4, MED9, MEF2A,
MEGF9, MEIG1, MEST, METTL16, METTL23, METTL25, METTL2B, METTL3, METTL4, METTL8, METTL9, MGAT2, MGAT4B, MIB2, MICAL3, MICOS10, MICOS10-NBL1, MICU3, MIEN1, MIF4GD, MIMS1, MINK1, MIPEP, MIR100HG, MIR1181,
MIR2110, MIR212, MIR22, MIR3190, MIR3191, MIR320A, MIR4453, MIR4453HG, MIR4519, MIR4522, MIR4645, MIR4674, MIR4707, MIR4741, MIR4754, MIR4757, MIR564, MIX23, MMUT, MND1, MOB1A, MOBP, MON1A, MORN1, MPLKIP,
MRE11, MRM3, MRPL1, MRPL12, MRPL13, MRPL19, MRPL2, MRPL21, MRPL28, MRPL38, MRPL48, MRPL49, MRPL55, MRPS17, MRPS18C, MRPS24, MRPS25, MRPS27, MRPS31, MRPS7, MRS2, MRTFB, MRTO4, MSMO1, MTBP,
MTCH1, MTCH2, MTF2, MTFMT, MTG2, MTHFD1, MTHFD2, MTHFR, MTHFSD, MTMR8, MUL1, MUS81, MYCBPAP, MYEF2, MYH7B, MYL12A, MYL12B, MYO19, NAA20, NAA35, NAA40, NAF1, NAP1L3, NARS1, NAT9,
NBN, NCAM1, NCAPG, NCAPG2, NCAPH, NCAPH2, NCBP2, NCEH1, NCOA4, NCSTN, NDOR1, NDRG1, NDST2, NDUFA10, NDUFA12, NDUFA13, NDUFAF4, NDUFAF5, NDUFB1, NDUFB2, NDUFB6, NDUFB7, NDUFB8, NDUFS1, NDUFS3,
NDUFS6, NDUFV1, NDUFV2, NEGR1, NEIL3, NEK5, NEK9, NELFA, NEURL2, NFKB2, NFKBIL1, NFX1, NFYB, NFYC, NHP2, NIBAN1, NIPSNAP2, NIPSNAP3B, NKAP, NKIRAS1, NKIRAS2, NKX2-2, NLE1, NMB, NMD3,
NOA1, NOC4L, NOCT, NOL10, NOL11, NOL12, NOL7, NOL8, NOL9, NOLC1, NOP2, NOP56, NOP58, NOP9, NOTCH2NLA, NPHP1, NPM1, NPRL3, NR1H2, NR2C1, NR4A2, NRDC, NRXN1, NSA2, NSDHL,
NSG2, NSMAF, NSMCE2, NSMF, NSRP1, NSUN6, NSUN7, NTHL1, NUDT16L2P, NUDT17, NUDT19, NUDT6, NUFIP1, NUP107, NUP160, NUP188, NUP210L, NUP214, NUP42, NUP50, NUP54, NUP85, NUP98, OAT, ODR4,
OGDH, OGT, OLIG3, OMA1, OPA1, OPA3, OR2L13, ORMDL3, OSBPL7, OSBPL8, OTUB2, OTUD6B, OXR1, OXTR, P4HA1, P4HTM, PA2G4, PABIR1, PABIR3, PABPC4, PACS2, PAF1, PAICS, PAIP2, PALB2,
PANK1, PANK3, PAQR3, PARP2, PAXBP1, PBK, PCCA, PCDHB13, PCID2, PCIF1, PCM1, PCNX4, PCP4, PDCD5, PDE12, PDE4A, PDE8A, PDRG1, PDS5A, PDXDC1, PEAK1, PEBP1, PER2, PEX10, PEX14,
PEX3, PEX39, PFDN4, PGBD4, PGS1, PHAF1, PHB2, PHETA2, PHF21A, PICK1, PIERCE2, PIGC, PIGG, PIGH, PIGL, PIGN, PIGP, PIGU, PIGW, PIH1D1, PIP4K2B, PIPOX, PITPNB, PKIG, PKN2,
PKN3, PLAA, PLAT, PLEKHF2, PLEKHM3, PLPPR4, PLXNB3, PMS1, PMVK, PNRC2, POFUT3, POLA1, POLB, POLR1C, POLR1F, POLR1H, POLR2A, POLR2B, POLR2F, POLR2H, POLR3B, POLR3D, POLR3K, POP1, POP4,
POP7, POR, POT1, POU4F1, PPCDC, PPFIBP1, PPIG, PPIH, PPIL4, PPM1D, PPM1F, PPM1K, PPOX, PPP1R15A, PPP1R2, PPP1R42, PPP1R8, PPP2R5E, PPP3R1, PPP6C, PRDM10-DT, PRDX2, PRDX4, PREPL, PRH1-PRR4,
PRKAG1, PRKCSH, PRKDC, PRPF18, PRPF38B, PRPF4, PRPF40A, PRPF6, PRR14L, PRSS50, PRX, PSAT1, PSEN1, PSMD11, PSMD5, PSMD6, PSMG1, PSPH, PTAR1, PTCD2, PTK2B, PTOV1, PTPDC1, PTPN4, PTPN9,
PTPRE, PTPRN2, PTRH2, PUM1, PURA, PURG, PWP1, PYROXD1, QARS, QTRT2, RAB5B, RAB5C, RAB7A, RAB8A, RAC1, RAD1, RAD51C, RAD51D, RAD54L, RAD9B, RAET1K, RAF1, RAN, RANBP17, RANBP2,
RANBP6, RANGAP1, RAPGEF3, RAPGEF6, RAPH1, RARRES2, RBAK, RBAK-RBAKDN, RBBP8, RBM12B, RBM14, RBM14-RBM4, RBM15B, RBM18, RBM22, RBM26-AS1, RBM28, RBM4, RBM42, RBM45, RBM7, RBPJ, RC3H2, RCE1, RECQL5,
REEP5, REPS1, RERE, RFC2, RFC3, RFC5, RFT1, RFX2, RFX4, RING1, RMRP, RNASEK, RNASEK-C17orf49, RNF135, RNF138, RNF141, RNF144B, RNF146, RNF150, RNF166, RNF167, RNF20, RNF212, RNF6, RNF7,
RNF8, RNFT2, RNMT, RNPC3, RNU12, RPAP2, RPIA, RPL10, RPL10A, RPL12, RPL13, RPL13A, RPL13AP5, RPL14, RPL24, RPL26L1, RPL28, RPL29, RPL3, RPL31, RPL36, RPL36AL, RPL38, RPL7, RPL7A,
RPL9, RPLP0, RPLP2, RPN2, RPP38, RPRD1B, RPS11, RPS15, RPS15A, RPS19, RPS19BP1, RPS2, RPS24, RPS25, RPS26, RPS6, RPS6KB2, RPS7, RPUSD2, RRAGA, RRM1, RRP1, RRP7BP, RSL24D1, RSPH3,
RSPO2, RTF2, RTL8B, RTRAF, RUBCN, RUSC1-AS1, RUSF1, S100A13, SACK1D, SACK1G, SAP30, SAP30BP, SAR1B, SBDS, SCAF11, SCAMP1, SCAMP3, SCAMP5, SCAND3, SCRN2, SDCBP, SDE2, SDF2L1, SDF4, SDHAF2,
SDHAP3, SEC13, SEC23B, SEC23IP, SECISBP2L, SELENOK, SELENOS, SELENOW, SEMA3C, SEMA6A, SENP3, SENP3-EIF4A1, SENP5, SEPTIN10, SEPTIN11, SEPTIN7P2, SERHL, SERP1, SERTAD1, SERTM1, SETD9, SEZ6L2, SF3A1, SF3A3, SF3B5,
SF3B6, SH3GLB1, SHKBP1, SIKE1, SIRT6, SIVA1, SIX5, SKA3, SKIL, SLC12A2-DT, SLC15A4, SLC25A16, SLC25A32, SLC25A36, SLC25A37, SLC25A4, SLC25A44, SLC2A4, SLC30A5, SLC30A6, SLC30A7, SLC30A9, SLC31A1, SLC31A2, SLC33A2,
SLC34A2, SLC35A3, SLC35A5, SLC35B4, SLC35F5, SLC37A2, SLC38A6, SLC38A7, SLC39A13, SLC5A6, SLC66A2, SLC6A15, SLC7A11, SLC9B1, SLF1, SLX9, SMAD3, SMARCA1, SMARCAD1, SMARCAL1, SMARCC1, SMARCD2, SMC1B, SMC5, SMCHD1,
SMDT1, SMIM29, SMIM7, SMIM8, SMNDC1, SMPD1, SMPD3, SMU1, SMURF2, SMYD5, SNAP29, SNAPC1, SNAPC2, SNAPC3, SNAPC5, SNF8, SNHG12, SNHG29, SNHG5, SNHG6, SNHG7, SNHG9, SNORD12B, SNORD18B, SNORD25,
SNORD45A, SNORD52, SNRNP70, SNRPA, SNRPB, SNRPD3, SNRPG, SNX11, SNX13, SNX21, SNX5, SOCS2, SOCS4, SPA17, SPAG16, SPAG4, SPAG6, SPAG8, SPATA4, SPATA7, SPC25, SPG11, SPG21, SPHK2, SPNS1,
SPOCD1, SPRYD4, SPRYD7, SPTLC1, SPTY2D1, SRCAP, SRP19, SRP9, SRPRA, SRRM2, SRRM3, SRRT, SRSF1, SRSF11, SRSF4, SRSF6, SSBP1, SSBP4, SSNA1, SSR1, SSU72, ST3GAL3, ST6GAL1, STAG2, STAM2,
STARD10, STAT2, STEEP1, STIL, STIM2, STK16, STK26, STK33, STK38, STK38L, STMN3, STRADA, STRADB, STRAP, STRIP1, STX18, STXBP3, SUCLG1, SULT4A1, SUMF2, SUPT5H, SUV39H1, SUV39H2, SVOP, SYAP1,
SYN3, SYNGR2, SYNGR4, SYNPO2, SYT14, TAB1, TAB3, TACO1, TADA3, TAF11, TAF13, TAF1B, TAF4B, TAOK1, TARBP1, TASP1, TBC1D13, TBC1D15, TBC1D19, TBC1D22A, TBC1D22B, TBC1D5, TBCA, TBCB, TBCCD1,
TBL3, TBP, TBX6, TCAF1, TCF12, TCP11L2, TCTA, TCTN1, TCTN3, TDP1, TDP2, TEDC1, TEFM, TENT5B, TERC, TET2, TEX10, TEX9, TFB1M, TFB2M, TFCP2, TFG, TFRC, THADA, THAP5,
THAP7, THAP9, THBS1, THOC1, THUMPD1, TIA1, TIAL1, TIGAR, TIMM10B, TIMM17A, TIPIN, TLE3, TM7SF3, TM9SF4, TMA16, TMCO1, TMEM101, TMEM106C, TMEM107, TMEM116, TMEM126A, TMEM127, TMEM129, TMEM147, TMEM161B,
TMEM175, TMEM179B, TMEM18, TMEM183A, TMEM183BP, TMEM198, TMEM203, TMEM209, TMEM217, TMEM222, TMEM234, TMEM253, TMEM256, TMEM256-PLSCR3, TMEM258, TMEM39B, TMEM41A, TMEM42, TMEM43, TMEM44, TMEM94, TMF1, TMPO, TMSB10, TMX3,
TNFAIP1, TOMM22, TOP1, TOPBP1, TOR1A, TOR1AIP2, TOR3A, TP53INP2, TPD52L2, TPK1, TPP2, TPPP3, TPST1, TPT1, TRA2A, TRAF4, TRAK2, TRAM1, TRAPPC11, TRAPPC3, TRAPPC6B, TRIAP1, TRIB1, TRIM25, TRIP4,
TRIP6, TRIR, TRMT10C, TRMT11, TRMT2A, TRMT5, TRMT6, TRMT61B, TRNT1, TROAP, TRPM7, TRPS1, TRUB1, TSC1, TSG101, TSGA10IP, TSLIG3B, TSPAN12, TSPAN31, TSPYL5, TSR3, TSSK3, TTC14, TTC21A, TTC27,
TTC28-AS1, TTC4, TTI1, TTLL5, TUBGCP4, TUBGCP6, TUFM, TUT1, TUT7, TXNDC12, TXNDC17, TXNDC9, TXNIP, TXNL1, TXNRD1, TYW1, U2AF2, UBA1, UBAC1, UBB, UBE2A, UBE2D2, UBE2H, UBE2Q2P1, UBE2S,
UBE3A, UBE3D, UBLCP1, UBQLN1, UBR3, UBR4, UBXN4, UCHL1, UFL1, UFSP2, UHRF2, UIMC1, ULBP3, ULK2, ULK4, UMPS, UNC5B, UNC79, UPF3B, UQCC6, UQCRQ, USP14, USP15, USP19, USP2,
USP20, USP21, USP22, USP3, USP30, USP35, USP45, USP8, USP9X, USPL1, UTP25, UVSSA, VAC14, VAMP3, VAMP4, VANGL1, VCL, VEZT, VGLL3, VMP1, VPS13C, VPS33A, VPS33B, VPS35, VPS35L,
VPS37A, VPS37B, VPS4A, VPS4B, VPS51, VRK1, VSTM2A, VTI1B, WASF1, WASHC2A, WASHC2EP, WASHC4, WASHC5, WASL, WBP4, WDPCP, WDR18, WDR19, WDR24, WDR26, WDR27, WDR31, WDR33, WDR36, WDR4,
WDR44, WDR53, WDR54, WDR81, WFDC3, WIF1, WRAP73, WSB1, WTAP, XPC, XPO1, XPO4, XRCC1, XRCC6, YIPF3, YJU2, YKT6, YTHDC1, YTHDC2, YY1, ZBBX, ZBED11, ZBTB14, ZBTB25, ZBTB35,
ZC3H10, ZC3H18, ZC3H3, ZC3H4, ZC3H6, ZC3HAV1, ZCCHC9, ZDBF2, ZDHHC24, ZDHHC3, ZDHHC4, ZDHHC7, ZFAND2B, ZFAND4, ZFC3H1, ZFP37, ZFPL1, ZHX1, ZIC5, ZKSCAN5, ZMAT4, ZMPSTE24, ZMYM1, ZMYM5, ZNF12,
ZNF121, ZNF133, ZNF136, ZNF14, ZNF23, ZNF266, ZNF271P, ZNF277, ZNF286A, ZNF292, ZNF3, ZNF302, ZNF317, ZNF326, ZNF334, ZNF335, ZNF337, ZNF341, ZNF346, ZNF394, ZNF397, ZNF398, ZNF420, ZNF425, ZNF426,
ZNF432, ZNF45, ZNF486, ZNF501, ZNF506, ZNF507, ZNF513, ZNF524, ZNF527, ZNF543, ZNF549, ZNF559-ZNF177, ZNF561, ZNF566, ZNF568, ZNF57, ZNF574, ZNF575, ZNF576, ZNF578, ZNF582, ZNF593, ZNF622, ZNF646, ZNF660,
ZNF665, ZNF677, ZNF689, ZNF697, ZNF766, ZNF767P, ZNF770, ZNF786, ZNF79, ZNF805, ZNF829, ZNF830, ZNF837, ZNF875, ZNF878, ZNG1C, ZNG1E, ZNRD2, ZSCAN21, ZSCAN30, ZSCAN32, ZSWIM7, ZW10, ZWILCH, ZZZ3
